Organism: Homo sapiens
Source: Enrichr library Orphanet Augmented 2021
Set type: genes associated with a disease
Resource: http://www.orphadata.org/

Genes (101):
ABCA9, AMY2B, ANKAR, ANKRD36, ANKRD36B, ANKRD36BP2, ANKRD36C, ANKRD44, ARHGAP15, ASPA, ATM, CARF, CARINH, CCDC144A, CCDC144BP, CCDC30, CCDC7, CD163, CD28, CD38, CD3G, CD84, CYSLTR2, ELMO1, EYS,
FAM186A, FAM228B, FCRL5, GPR155, GPR18, GPR52, GPRASP3P1, GVINP1, HELB, HMBOX1, IKZF1, IKZF3, IL16, IRAG2, ITK, KCNA3, KLRD1, KMT2C, LAIR1, LAX1, LCP2, LDLRAD4, MBD5, MDM4, MS4A6A,
MYH11, MZB1, N4BP2L1, N4BP2L2, NANOGP4, NANOGP5, NCKAP1L, NMNAT1P1, NUGGC, OGN, OR13D1, P2RY12, PARP15, PIK3CG, POU2AF1, POU5F2, PRKCB, PTPRC, RLIMP1, RPS6KA5, SCAPER, SH2D1A, SLA, SLFN12L, SMAD2,
SNX29P2, SPATA31G1, SYNE1, TAF9BP1, TAS2R13, TAS2R30, THEMIS, TMEM14EP, TRAF3IP3, TSHR, TTN, VPS13C, XAF1, YES1P1, ZBTB16, ZBTB20, ZBTB25, ZC3H6, ZNF280D, ZNF333, ZNF429, ZNF439, ZNF44, ZNF493, ZNF506,
ZNF546

Gene list: Familial hyperthyroidism due to mutations in TSH receptor ORPHA:424
